Organism: Pseudomonas aeruginosa PAO1
Source: Gene Ontology annotations
Aspect: molecular function
Evidence codes: IBA biological aspect of ancestor; IEA electronic annotation

Genes annotated directly (1):
- modA (molybdenum ABC transporter substrate-binding protein ModA): enables, IEA; IBA

GO term: molybdate ion binding
Binding to a molybdate ion (MoO4 2-).
Identifier: GO:0030973
Synonyms: MoO4 ion binding
Parent terms: is a anion binding
